Organism: Homo sapiens
Source: miEAA, miRWalk GO mature

microRNAs (118):
hsa-let-7a-5p, hsa-let-7b-5p, hsa-let-7g-5p, hsa-miR-1-3p, hsa-miR-100-5p, hsa-miR-101-3p, hsa-miR-103a-3p, hsa-miR-106b-3p, hsa-miR-106b-5p, hsa-miR-107, hsa-miR-10b-5p, hsa-miR-1180-3p, hsa-miR-122-5p, hsa-miR-1229-3p, hsa-miR-124-3p, hsa-miR-125a-5p, hsa-miR-125b-5p, hsa-miR-128-3p, hsa-miR-1301-3p, hsa-miR-130a-3p, hsa-miR-130b-3p, hsa-miR-130b-5p, hsa-miR-132-3p, hsa-miR-135a-5p, hsa-miR-140-3p,
hsa-miR-141-3p, hsa-miR-142-3p, hsa-miR-146b-5p, hsa-miR-148a-3p, hsa-miR-148b-3p, hsa-miR-149-5p, hsa-miR-155-5p, hsa-miR-15b-5p, hsa-miR-16-5p, hsa-miR-17-5p, hsa-miR-181a-5p, hsa-miR-181b-5p, hsa-miR-181c-5p, hsa-miR-181d-5p, hsa-miR-183-5p, hsa-miR-186-5p, hsa-miR-18a-3p, hsa-miR-192-5p, hsa-miR-193b-3p, hsa-miR-195-5p, hsa-miR-196a-5p, hsa-miR-196b-5p, hsa-miR-197-3p, hsa-miR-199a-5p, hsa-miR-19a-3p,
hsa-miR-19b-3p, hsa-miR-200a-3p, hsa-miR-204-5p, hsa-miR-205-5p, hsa-miR-20a-5p, hsa-miR-21-5p, hsa-miR-214-3p, hsa-miR-215-5p, hsa-miR-22-3p, hsa-miR-221-3p, hsa-miR-222-3p, hsa-miR-23a-3p, hsa-miR-23b-3p, hsa-miR-24-3p, hsa-miR-26b-5p, hsa-miR-27a-3p, hsa-miR-28-5p, hsa-miR-296-5p, hsa-miR-29a-3p, hsa-miR-30a-5p, hsa-miR-30b-5p, hsa-miR-30d-5p, hsa-miR-30e-5p, hsa-mir-31, hsa-miR-31-5p,
hsa-miR-32-5p, hsa-miR-320a-3p, hsa-miR-324-3p, hsa-miR-330-5p, hsa-miR-331-3p, hsa-miR-335-5p, hsa-miR-33a-5p, hsa-miR-342-3p, hsa-miR-346, hsa-miR-34a-5p, hsa-miR-34b-3p, hsa-miR-34c-5p, hsa-miR-361-5p, hsa-miR-365a-3p, hsa-miR-372-3p, hsa-miR-373-3p, hsa-miR-375-3p, hsa-miR-378a-3p, hsa-miR-421, hsa-miR-423-3p, hsa-miR-423-5p, hsa-miR-425-5p, hsa-miR-454-3p, hsa-miR-484, hsa-miR-505-3p,
hsa-miR-505-5p, hsa-miR-548b-3p, hsa-miR-550a-5p, hsa-miR-615-3p, hsa-miR-629-3p, hsa-miR-652-3p, hsa-miR-7-5p, hsa-miR-744-5p, hsa-miR-760, hsa-miR-877-3p, hsa-miR-9-5p, hsa-miR-92a-3p, hsa-miR-92b-3p, hsa-miR-93-3p, hsa-miR-93-5p, hsa-miR-935, hsa-miR-98-5p, hsa-miR-99a-5p

microRNA set: GO0007243 intracellular protein kinase cascade
